# positive regulation of plasma cell differentiation (GO:1900100)

Organism: Mus musculus
Source: miEAA, GO Annotations indirect mature

microRNAs (3):
- mmu-miR-466l-3p
- mmu-miR-27a-3p
- mmu-let-7e-5p
